Disease: Hydranencephaly
Species: Homo sapiens
Database: Orphanet rare diseases and associated genes
Description: A rare cerebral malformation characterized by an almost or complete lack of cortex, specifically the cerebral hemispheres, with the cranium and meninges completely intact. In most cases, death occurs in utero or in the first weeks of life. Developmental delay, drug-resistant seizures, spastic diplegia, severe growth failure, deafness and blindness are typical.
Identifier: ORPHA:2177
Parent terms: is a Encephaloclastic disorder

Associated genes (1):
- NDE1 (nudE neurodevelopment protein 1): disease-causing germline mutation(s), PMID:22526350
